# cerebellar medulloblastoma

Organism: Rattus norvegicus
Source: Rat Genome Database disease ontology annotations
Evidence codes: ISO sequence orthology

A cerebellum cancer that begins in the lower part of the brain on the floor of the skull.

Genes annotated directly (1):
- Msh6 (mutS homolog 6): ISO from ClinVar

Identifier: DOID:0060104
Parent terms: is a medulloblastoma; is a cerebellum cancer
